microRNA set: LOC728392
Species: Homo sapiens
Database: miEAA, miRTarBase mature

microRNAs (1):
- hsa-miR-539-5p
